ARCN1
Homo sapiens, Harmonizome dataset Pathway Commons Protein-Protein Interactions

archain 1. This gene maps in a region, which include the mixed lineage leukemia and Friend leukemia virus integration 1 genes, where multiple disease-associated chromosome translocations occur. It is an intracellular protein. Archain sequences are well conserved among eukaryotes and this protein may play a fundamental role in eukaryotic cell biology. It has similarities to heat shock proteins and clathrin-associated proteins, and may be involved in vesicle structure or trafficking. [provided by RefSeq, Jul 2008] (NCBI Entrez Gene Database, 372)

Link: http://www.ncbi.nlm.nih.gov/gene/372
Set type: interacting protein
Association: protein-protein associations from low-throughput or high-throughput protein-protein interaction data
Measurement: association by data aggregation

Genes (2031):
AARS1, ABCE1, ABCF1, ABCF3, ABHD12, ABI1, ABL1, ABR, ACACA, ACADVL, ACAP2, ACAT1, ACBD5, ACIN1, ACO2, ACOT11, ACOT8, ACP1, ACSF2, ACSL3, ACSL4, ACSL5, ACSM3, ACSS2, ACTA2,
ACTB, ACTC1, ACTG1, ACTL6A, ACTN1, ACTN4, ACTR1A, ACTR2, ADAM10, ADAMTSL4, ADAP1, ADD1, ADD3, ADNP, ADRM1, AFDN, AFG2A, AFG2B, AFG3L2, AGFG1, AGK, AGPS, AGR2, AHNAK, AIDA,
AIFM1, AIMP1, AIP, AK2, AKAP8, AKR7A2, AKT1, AKT1S1, ALDH1B1, ALDOA, ALG1, ALYREF, ANAPC1, ANAPC10, ANAPC2, ANAPC7, ANKFY1, ANKHD1, ANKRD11, ANKRD17, ANLN, ANP32B, ANPEP, ANXA1, ANXA11,
ANXA2, ANXA3, ANXA4, ANXA5, ANXA6, ANXA7, ANXA9, AP1B1, AP1G1, AP1M2, AP1S1, AP2A1, AP2A2, AP2B1, AP2M1, AP2S1, AP3B1, AP3D1, AP3M1, AP3S1, APBB1IP, API5, APOE, APP, APPL2,
APRT, AQR, ARAF, ARAP1, ARAP3, ARF1, ARF3, ARF4, ARF5, ARF6, ARFGEF1, ARFGEF2, ARFIP1, ARFRP1, ARGLU1, ARHGAP1, ARHGAP17, ARHGAP18, ARHGAP35, ARHGAP8, ARHGDIB, ARHGEF1, ARHGEF10L, ARHGEF2, ARHGEF26,
ARID1A, ARL1, ARL15, ARL2, ARL5A, ARL6IP1, ARL8A, ARL8B, ARPC3, ARPC4, ARRB1, ASAH1, ASF1A, ASH2L, ASNS, ASPH, ASPSCR1, ATAD3A, ATG3, ATG5, ATG7, ATL2, ATM, ATP1A1, ATP1B3,
ATP2A2, ATP5F1A, ATP5F1B, ATP5F1C, ATP5F1D, ATP5ME, ATP5MF, ATP5MG, ATP5MK, ATP5PB, ATP5PD, ATP5PF, ATP5PO, ATP6V0C, ATP6V0D1, ATP6V1A, ATP6V1B2, ATP6V1C1, ATP6V1C2, ATP6V1D, ATP6V1E1, ATP6V1G1, ATP6V1H, ATR, ATRX,
ATXN10, ATXN2L, AUP1, AURKA, AURKB, B3GAT3, BABAM1, BABAM2, BACH1, BAG2, BAG6, BAIAP2, BAX, BAZ1A, BAZ1B, BCAP29, BCAP31, BCAS2, BCCIP, BCL7C, BCLAF1, BET1, BET1L, BID, BIN1,
BLM, BLOC1S1, BLOC1S2, BLOC1S4, BLOC1S5, BLOC1S6, BNIP1, BOLA2, BPNT1, BRD2, BRD4, BRD7, BRD8, BRIX1, BSG, BTAF1, BUB1, BUB1B, BUB3, BYSL, BZW1, BZW2, C11orf58, C1orf35, C1QBP,
C3, CAB39, CACYBP, CAD, CADPS2, CALM1, CALR, CAMSAP3, CAND1, CANX, CAPG, CAPN1, CAPNS1, CAPZA1, CAPZA2, CAPZB, CARD10, CASK, CASP3, CBL, CBS, CBX3, CCDC124, CCDC22, CCDC47,
CCDC50, CCDC59, CCDC85C, CCNB1, CCND1, CCNT1, CCT2, CCT3, CCT4, CCT5, CCT6A, CCT7, CCT8, CD2AP, CD9, CDC16, CDC20, CDC23, CDC27, CDC42, CDC42BPB, CDC42BPG, CDC42SE2, CDC5L, CDC73,
CDH1, CDIPT, CDK1, CDK11A, CDK12, CDK2, CDK3, CDK4, CDK5, CDK9, CDKN2AIP, CELF2, CENPV, CEP55, CEPT1, CES2, CFL1, CHAF1A, CHCHD3, CHCHD6, CHD1L, CHD3, CHD4, CHD7, CHD8,
CHEK1, CHERP, CHMP1A, CHMP1B, CHMP2A, CHMP4B, CHMP5, CHMP6, CHP1, CIB1, CIRBP, CISD2, CKAP5, CLASP1, CLASP2, CLCN7, CLIC1, CLINT1, CLN5, CLP1, CLPB, CLPP, CLPX, CLTA, CLTC,
CLTCL1, CNBP, CNN2, CNOT1, CNOT10, CNOT12, CNOT3, CNOT9, CNPY3, COA5, COASY, COG1, COG3, COG4, COG5, COG6, COL1A1, COMMD3, COPA, COPB1, COPB2, COPE, COPG1, COPG2, COPS2,
COPS3, COPS4, COPS5, COPS6, COPS7A, COPS7B, COPS8, COPZ1, COPZ2, CORO1C, COX17, COX4I1, COX5A, COX5B, COX6C, COXFA4, CPLX1, CPNE1, CPNE3, CPSF1, CPSF2, CPSF3, CPSF4, CPSF6, CPSF7,
CPT1A, CPT2, CRKL, CSE1L, CSK, CSNK1A1, CSNK1D, CSNK2A2, CSNK2B, CSTF3, CTNNA1, CTNNB1, CTNND1, CTPS1, CTSA, CTSD, CTSH, CTTN, CUL1, CUL2, CUL3, CUL4A, CUX1, CWC15, CYB5B,
CYB5R3, CYCS, CYFIP1, CYTH1, CYTH2, CYTH3, DAD1, DARS1, DAZAP1, DCTN1, DCTN2, DCTN3, DDB1, DDB2, DDOST, DDX1, DDX17, DDX18, DDX19A, DDX19B, DDX21, DDX23, DDX39A, DDX39B, DDX3X,
DDX41, DDX42, DDX46, DDX47, DDX5, DDX6, DECR1, DEPDC7, DES, DGKK, DGKQ, DHCR7, DHRS7, DHRS7B, DHX15, DHX16, DHX33, DHX38, DHX40, DHX8, DHX9, DIAPH1, DIAPH3, DIDO1, DIMT1,
DMAP1, DNAAF5, DNAJA1, DNAJA2, DNAJA4, DNAJC11, DNAJC13, DNAJC7, DNAJC9, DNHD1, DNM1L, DNM2, DNMBP, DOCK1, DOCK2, DOCK5, DOCK6, DOCK8, DOP1B, DPF2, DPM1, DPP3, DRD3, DRG1, DSP,
DST, DSTN, DTNBP1, DTYMK, DUSP23, DUSP3, DYNC1H1, DYNC1I2, DYNC1LI1, DYNC1LI2, DYNLL1, DYNLL2, DYNLRB1, EBNA1BP2, ECPAS, ECSIT, ECT2, EDC4, EEF1A1, EEF1B2, EEF1D, EEF1E1, EEF1G, EEF2, EEFSEC,
EFHD2, EFTUD2, EGFR, EHD1, EHD4, EHMT1, EIF2B1, EIF2B2, EIF2B3, EIF2B4, EIF2B5, EIF2D, EIF2S1, EIF2S2, EIF2S3, EIF3A, EIF3B, EIF3D, EIF3E, EIF3G, EIF3H, EIF3I, EIF3K, EIF3L, EIF4A1,
EIF4A2, EIF4A3, EIF4E, EIF4G1, EIF4G2, EIF4H, EIF5B, ELAVL1, ELF2, ELMO1, ELMO3, ELOB, ELOC, ELP1, EMD, ENAH, ENO1, EPB41L2, EPB41L3, EPB41L5, EPCAM, EPHA2, EPHB2, EPHX1, EPN1,
EPPK1, EPRS1, EPS15, EPS8, EPS8L2, EPS8L3, ERAL1, ERAP1, ERBB3, ERBB4, ERBIN, ERCC1, ERCC6L, ERGIC1, ERGIC2, ERGIC3, ERLIN1, ERLIN2, ESD, ESS2, ESYT1, ESYT2, ETF1, ETHE1, ETV6,
EWSR1, EXOC1, EXOC2, EXOC3, EXOC4, EXOC5, EXOC6, EXOC7, EXOC8, EXOSC10, EXOSC6, EXPH5, EZR, FAF1, FAM162A, FAM186B, FANCD2, FANCI, FAR2, FARSB, FASN, FBL, FDFT1, FEN1, FERMT1,
FERMT3, FGD3, FGD4, FHOD1, FIG4, FIP1L1, FIS1, FKBP4, FKBP8, FLII, FLNA, FLNB, FLNC, FLOT1, FLYWCH1, FNBP1L, FNTA, FNTB, FRMPD3, FSCN1, FUBP1, FUBP3, FUOM, FUS, FYTTD1,
G3BP1, G3BP2, G6PD, GAA, GADD45GIP1, GALC, GALK1, GAPDH, GAPVD1, GART, GATAD2A, GATAD2B, GBA1, GBF1, GCN1, GDI1, GDI2, GEMIN4, GEMIN6, GET4, GFAP, GID8, GIGYF1, GIGYF2, GIPC1,
GLMN, GLRX3, GLYR1, GM2A, GMPS, GNA11, GNA14, GNAI1, GNAI2, GNAI3, GNAQ, GNAS, GNB1, GNB1L, GNB3, GNE, GNL3L, GNPAT, GOLGA7, GOLGB1, GOLIM4, GOLPH3, GOLPH3L, GOLT1B, GOPC,
GOSR1, GOSR2, GPA33, GPN1, GPRC5A, GPS2, GRB2, GRIPAP1, GRTP1, GSDME, GSK3B, GSPT1, GSTK1, GSTP1, GTF2B, GTF2I, GTF3C1, GTF3C2, GTF3C3, GTF3C4, GTF3C5, GTPBP1, GTPBP4, GTSE1, GULP1,
H1-10, H1-3, H1-4, H1-5, H2BC13, H3-4, H4C6, HACD3, HADHA, HADHB, HAUS1, HAUS3, HAUS7, HAX1, HBA2, HBE1, HBG1, HBG2, HBS1L, HBZ, HCFC1, HDAC1, HDAC2, HDLBP, HEATR1,
HELLS, HEY1, HGS, HIC2, HIKESHI, HIP1, HIP1R, HIRA, HK2, HLA-A, HLA-B, HLA-C, HLA-H, HLTF, HM13, HMGB1, HMGB2, HMMR, HNRNPA0, HNRNPA1, HNRNPA2B1, HNRNPA3, HNRNPAB, HNRNPC, HNRNPD,
HNRNPDL, HNRNPF, HNRNPH1, HNRNPH3, HNRNPK, HNRNPL, HNRNPM, HNRNPR, HNRNPU, HOOK1, HOOK2, HOXA9, HOXB9, HOXC8, HOXC9, HP1BP3, HSD17B10, HSD17B12, HSD17B4, HSDL2, HSP90AA1, HSP90AB1, HSP90B1, HSPA12A, HSPA1B,
HSPA5, HSPA6, HSPA8, HSPA9, HSPB1, HSPBP1, HSPD1, HSPE1, HTATSF1, HTT, HUWE1, IARS1, IER3IP1, IGF2BP1, IGF2BP2, IGF2R, IGHG1, IK, ILF2, ILF3, ILK, ILKAP, IMMT, IMPDH2, INPPL1,
INTS1, INTS12, INTS13, INTS3, INTS6, INTS8, IPCEF1, IPO4, IPO5, IPO7, IPO9, IQGAP1, IQGAP2, IQGAP3, IRAK1, IRF9, IRS4, IST1, ITGA4, ITGA5, ITGA6, ITGB1, ITGB4, ITPK1, JAK1,
KANSL1, KDM1A, KEAP1, KHDRBS1, KHSRP, KIF11, KIF1A, KIF20B, KIF21A, KIF27, KIF2A, KIF2C, KIF4A, KIF5B, KIFBP, KIFC1, KLC1, KLC2, KLC4, KLF16, KMT2D, KNL1, KNTC1, KPNA1, KPNA2,
KPNB1, KRAS, KRT1, KRT10, KRT16, KRT18, KRT19, KRT2, KRT6A, KRT8, KRT9, KRTCAP2, KTI12, LAMP1, LAMP2, LAMTOR3, LANCL1, LAP3, LARP1, LARS1, LAS1L, LASP1, LBR, LDHA, LDHB,
LDLRAP1, LEMD3, LENG1, LENG9, LETM1, LGALS1, LGALS3, LGALS4, LGMN, LGR5, LIMS1, LIN7C, LLGL2, LMAN1, LMAN2, LMNA, LMO7, LONP1, LRBA, LRCH4, LRP10, LRPPRC, LRRC1, LRRC40, LRRC47,
LRRC59, LRWD1, LSG1, LSM14A, LSM2, LSM3, LTN1, LUC7L2, LYN, LYPLA1, LYPLA2, LYPLAL1, M6PR, MACF1, MACROD1, MACROH2A1, MAD1L1, MAD2L1, MAGED2, MAGEE2, MAIP1, MAP1S, MAP2K2, MAP2K3, MAP2K4,
MAP2K7, MAP7, MAP7D2, MAPK1, MAPK13, MAPK14, MAPK3, MAPK7, MAPK8, MAPK8IP3, MAPKAPK2, MAPKAPK3, MAPRE1, MARCKS, MARCKSL1, MARK2, MARS1, MATR3, MAZ, MBD3, MBNL1, MCM2, MCM3, MCM4, MCM5,
MCM6, MCM7, MCMBP, MDH2, MDN1, MED12, MED12L, MED16, MED30, MED4, MED8, MELK, MEMO1, METTL13, MIF, MINPP1, MKI67, MLF2, MLH1, MLKL, MLLT11, MMS19, MOB1B, MON2, MORF4L1,
MORF4L2, MOSPD2, MPP2, MRE11, MROH1, MRPL19, MRPL39, MRPL43, MRPS23, MRTO4, MSANTD4, MSH2, MSH6, MSN, MSX1, MTA2, MTA3, MTHFD1, MTOR, MTREX, MVB12A, MVP, MX1, MYBBP1A, MYC,
MYH10, MYH11, MYH14, MYH9, MYL12A, MYL12B, MYL4, MYL6, MYL6B, MYO15B, MYO18A, MYO1B, MYO1C, MYO1E, MYO1F, MYO6, MYO7B, MYOF, MZT2B, NAA15, NAA38, NAAA, NACA, NACC1, NADSYN1,
NAGLU, NAP1L1, NAPA, NAPG, NAT10, NBN, NCAPD2, NCAPG, NCAPH, NCKAP1, NCOR1, NCOR2, NCSTN, NDC80, NDUFA13, NDUFA2, NDUFA5, NDUFA8, NDUFAF3, NDUFAF4, NDUFS1, NDUFS3, NDUFS7, NEDD1, NEDD4,
NEFM, NEK6, NEK9, NELFB, NELFCD, NEU1, NF1, NF2, NFIC, NFKB2, NIBAN2, NIPBL, NIPSNAP1, NIPSNAP2, NKIRAS2, NOLC1, NOMO3, NONO, NOP56, NPM1, NQO1, NR2C2, NR2F2, NR2F6, NRAS,
NRBP1, NRG1, NSDHL, NSF, NSMCE3, NSUN2, NSUN5, NTPCR, NUCLEOLIN, NUDC, NUDCD1, NUDT21, NUDT4, NUF2, NUP107, NUP153, NUP155, NUP188, NUP205, NUP210, NUP214, NUP37, NUP50, NUP93, OLA1,
ORC2, ORC3, OSBP, OSBPL10, OSBPL11, OSBPL3, OSBPL8, OXSR1, PABPC1, PABPC4, PABPN1, PACSIN2, PAFAH1B3, PAICS, PAK1, PAK4, PAN2, PAN3, PARP1, PARP4, PARVA, PARVB, PAXIP1, PBRM1, PCBP1,
PCBP2, PCF11, PCM1, PCMT1, PCNA, PCNT, PCTP, PCYOX1, PDCD10, PDCD4, PDCD6, PDCD6IP, PDCD7, PDHA1, PDIA3, PDLIM7, PDS5A, PDS5B, PDXK, PDZD8, PELO, PELP1, PFAS, PFDN2, PFKFB2,
PFKL, PFKM, PFKP, PFN1, PGAM1, PGAM5, PGRMC1, PGRMC2, PHB1, PHB2, PHGDH, PHLDA2, PHLDA3, PHLDB1, PI4KA, PICALM, PICK1, PIGS, PIK3C2B, PIK3R1, PIK3R2, PIK3R4, PIN1, PIP4K2C, PITPNA,
PITPNB, PITPNM1, PKM, PKN2, PKP3, PLA2G4A, PLA2G4B, PLCD3, PLEC, PLEK2, PLEKHA1, PLEKHA2, PLEKHA5, PLEKHA7, PLEKHF2, PLEKHG3, PLEKHH1, PLIN3, PLK1, PLLP, PLRG1, PLS1, PLS3, PMF1, PMVK,
PNKD, PNN, PNP, POGZ, POLD1, POLDIP2, POLE, POLR1C, POLR2A, POLR2E, POLR2H, POLR3D, POLR3E, POTEE, PPA1, PPFIA1, PPIA, PPIB, PPIH, PPIL1, PPM1A, PPM1B, PPM1D, PPP1CA, PPP1CB,
PPP1CC, PPP1R7, PPP1R9B, PPP2CA, PPP2CB, PPP2R1A, PPP2R1B, PPP2R2A, PPP2R5C, PPP4R3A, PPP5C, PPP6C, PPT1, PRAF2, PRC1, PRCC, PRDX1, PRDX2, PRDX3, PRDX6, PRKAA1, PRKAB1, PRKAG1, PRKAR2A, PRKCA,
PRKCD, PRKDC, PRMT1, PRMT5, PRP4K, PRPF19, PRPF3, PRPF31, PRPF40A, PRPF6, PRPF8, PRPS2, PRRC2C, PSAP, PSEN1, PSMA1, PSMA3, PSMA4, PSMA5, PSMA6, PSMA7, PSMB1, PSMB2, PSMB6, PSMC1,
PSMC2, PSMC3, PSMC4, PSMC5, PSMC6, PSMD1, PSMD11, PSMD12, PSMD13, PSMD2, PSMD3, PSMD6, PSME3, PSTPIP2, PTBP1, PTBP2, PTBP3, PTER, PTGES2, PTGES3, PTK2, PTK2B, PTP4A1, PTPN1, PTPN11,
PTPN23, PTPN6, PTPN9, PTRH2, PUF60, PUM1, PUM2, PURA, PWP1, PYCR1, PYGB, QARS, QKI, RAB10, RAB11A, RAB11B, RAB13, RAB14, RAB17, RAB18, RAB19, RAB1A, RAB1B, RAB20, RAB21,
RAB23, RAB25, RAB2A, RAB33B, RAB35, RAB3GAP1, RAB3GAP2, RAB43, RAB5A, RAB5B, RAB5C, RAB6A, RAB7A, RAB8A, RAB8B, RAB9A, RABAC1, RABEP1, RABL2A, RABL3, RABL6, RAC1, RAC2, RAC3, RACGAP1,
RACK1, RAD18, RAD21, RAD23A, RAD50, RAE1, RALA, RALB, RALY, RAN, RANBP1, RANBP17, RANBP2, RANBP9, RANGAP1, RAP1A, RAP1B, RAP1GDS1, RAP2B, RAPGEF4, RARS1, RASL11A, RAVER1, RB1, RBBP4,
RBBP5, RBBP7, RBFOX2, RBM10, RBM14, RBM15, RBM17, RBM3, RBM39, RBM4, RBM45, RBM7, RBMX, RBX1, RCBTB1, RCC1, RCC2, RCN2, RCOR1, REPS1, RER1, RFC2, RFC3, RFC4, RFC5,
RFT1, RFX1, RFX5, RHEB, RHOA, RHOF, RHOG, RHOT1, RHOT2, RIC8A, RIF1, RIMS1, RIN1, RING1, RINT1, RIOK1, RMND1, RNF130, RNF17, RNF2, RNF32-DT, RNPC3, ROCK1, ROCK2, RPA1,
RPL10, RPL10A, RPL11, RPL12, RPL13, RPL13A, RPL14, RPL15, RPL17, RPL18, RPL19, RPL21, RPL22, RPL23, RPL23A, RPL24, RPL26, RPL27, RPL27A, RPL28, RPL29, RPL3, RPL30, RPL31, RPL32,
RPL35, RPL35A, RPL36, RPL38, RPL4, RPL5, RPL6, RPL7, RPL7A, RPL8, RPLP0, RPLP1, RPLP2, RPN1, RPN2, RPRD1A, RPS10, RPS11, RPS13, RPS14, RPS15A, RPS16, RPS18, RPS19, RPS19BP1,
RPS2, RPS20, RPS21, RPS23, RPS24, RPS25, RPS26, RPS27, RPS28, RPS3, RPS3A, RPS4X, RPS5, RPS6, RPS6KA1, RPS6KA3, RPS6KA4, RPS6KA5, RPS6KB2, RPS7, RPS8, RPS9, RPSA, RRAS, RRAS2,
RSF1, RSL1D1, RSU1, RTCB, RTN3, RUFY1, RUVBL1, RUVBL2, RXRB, S100A7, S100A8, SACK1D, SACM1L, SAR1A, SARNP, SARS1, SART1, SASS6, SCAF8, SCAMP1, SCAMP2, SCAMP3, SCAMP4, SCARB2, SCCPDH,
SCFD1, SCFD2, SCO2, SCP2, SCRIB, SCYL1, SCYL2, SDCBP, SDF4, SDHA, SDHB, SEC16A, SEC22B, SEC23A, SEC23B, SEC24B, SEC24C, SEC31A, SEC31B, SEC61A1, SEC61B, SEC61G, SEH1L, SEL1L, SELENBP1,
SENP3, SEPTIN10, SEPTIN11, SEPTIN14, SEPTIN2, SEPTIN7, SEPTIN8, SEPTIN9, SERBP1, SERPINB1, SERPINB6, SERPINE1, SET, SETX, SF1, SF3A1, SF3A2, SF3A3, SF3B1, SF3B2, SF3B3, SF3B4, SF3B5, SFI1, SFPQ,
SFT2D2, SFT2D3, SFXN1, SGK3, SGPL1, SGTA, SH2D3A, SH3BP1, SH3GL2, SH3GLB1, SH3GLB2, SHB, SHC1, SHD, SHOC2, SHROOM3, SIGMAR1, SIN3A, SIPA1L3, SKA3, SKP1, SLC16A1, SLC1A5, SLC25A1, SLC25A10,
SLC25A11, SLC25A12, SLC25A13, SLC25A18, SLC25A24, SLC25A3, SLC25A33, SLC25A4, SLC25A5, SLC25A6, SLC2A1, SLC30A9, SLC34A2, SLC37A4, SLC3A2, SLK, SMAD2, SMAD4, SMARCA2, SMARCA4, SMARCA5, SMARCAD1, SMARCB1, SMARCC1, SMARCC2,
SMARCD1, SMARCE1, SMC1A, SMC2, SMC3, SMC4, SMCHD1, SMG1, SMN2, SNAP23, SNAP29, SNAPC4, SNAPIN, SND1, SNF8, SNPH, SNRNP200, SNRNP35, SNRNP40, SNRNP70, SNRPA, SNRPA1, SNRPB2, SNRPD1, SNRPD2,
SNRPD3, SNRPE, SNRPF, SNTB2, SNU13, SNUPN, SNW1, SNX1, SNX12, SNX13, SNX14, SNX15, SNX17, SNX2, SNX27, SNX3, SNX4, SNX5, SNX6, SNX7, SNX8, SNX9, SPC25, SPECC1L, SPEN,
SPTAN1, SPTBN1, SPTLC1, SQOR, SQSTM1, SREK1, SRI, SRM, SRP14, SRP19, SRP54, SRP68, SRP72, SRP9, SRPK1, SRPRB, SRRM1, SRRM2, SRSF1, SRSF11, SRSF2, SRSF3, SRSF4, SRSF5, SRSF6,
SRSF7, SSBP1, SSR1, SSR3, SSR4, SSRP1, SSUH2, ST13, ST13P4, STAB1, STAG1, STAG2, STAM, STAMBPL1, STARD10, STARD5, STARD7, STAT1, STAT2, STAT3, STAT5A, STAT5B, STAT6, STEAP3, STIP1,
STK24, STK38, STK39, STMN1, STOM, STOML2, STON2, STRN3, STUB1, STX12, STX16, STX17, STX18, STX3, STX4, STX5, STX7, STXBP2, STXBP3, STXBP5, SUGT1, SUMO1, SUPT16H, SUPV3L1, SV2A,
SWAP70, SYK, SYMPK, SYNCRIP, SYNE2, SYNGR1, SYNJ2BP, TAF12, TAF15, TAF5L, TAF9, TAGLN2, TALDO1, TANC2, TAOK1, TAOK3, TAP1, TAP2, TARDBP, TARS1, TARS2, TBC1D1, TBC1D10B, TBC1D15, TBC1D17,
TBC1D4, TBC1D9B, TBL1XR1, TCERG1, TCP1, TEC, TECR, TELO2, TERF2, TF, TFAM, TFCP2, TFRC, TGFBRAP1, THAP1, THOC1, THOC2, THRAP3, TIA1, TIAL1, TIMM10, TIMM23, TIMM44, TIMM50, TJP1,
TJP2, TKFC, TLE3, TLN1, TLN2, TM9SF1, TM9SF2, TMED1, TMED10, TMED2, TMED9, TMEM109, TMEM160, TMEM205, TMEM33, TMOD2, TMOD3, TMPO, TMX1, TNFAIP2, TNFAIP8, TNK1, TNPO1, TNPO2, TNPO3,
TNRC6C, TNS2, TOM1, TOMM22, TOMM34, TOMM70, TOP1, TOPBP1, TOX4, TP53, TP53BP2, TP53I3, TPD52, TPD52L2, TPM3, TPR, TPT1, TPX2, TRAP1, TRAPPC3, TRAPPC4, TRAPPC5, TRIM21, TRIM24, TRIM28,
TRIM33, TRIP11, TRIP12, TRIP13, TRMT1L, TRRAP, TRUB1, TSC1, TSC22D1, TSC22D4, TSG101, TSPAN8, TTC1, TTC19, TTC39B, TTC9C, TTI1, TTK, TTLL12, TUBA1A, TUBA1C, TUBA3E, TUBA4A, TUBB, TUBB1,
TUBB2A, TUBB3, TUBB4A, TUBB4B, TUBB6, TUBG1, TUBGCP2, TUBGCP3, TUBGCP4, TUFM, TWF1, TXLNA, TXLNG, TXN, TYMS, U2AF1, U2AF2, U2SURP, UBA1, UBA5, UBAP2L, UBC, UBE2C, UBE2M, UBE2N,
UBE2NL, UBE2O, UBE2Q1, UBE2S, UBL4A, UBL5, UBN1, UBQLN1, UBR4, UBXN1, UCHL3, UCHL5, UCK2, UFL1, UHRF1, ULK3, UMPS, UNC45A, UNC93B1, UPF1, UPF2, UQCRC1, UQCRC2, URGCP, USE1,
USH1C, USO1, USP10, USP24, USP39, USP48, USP7, USP8, USP9X, VAC14, VAMP3, VAMP7, VAMP8, VAPA, VAPB, VARS1, VASP, VAT1, VAV2, VBP1, VCAM1, VCL, VCP, VDAC1, VDAC2,
VIM, VIPAS39, VPS11, VPS16, VPS18, VPS25, VPS26A, VPS28, VPS29, VPS33A, VPS33B, VPS35, VPS36, VPS37B, VPS39, VPS45, VPS4A, VPS4B, VPS51, VPS52, VRK1, VSNL1, VTA1, VTI1A, VWA8,
WAPL, WASF2, WASH2P, WASHC2A, WASHC4, WASHC5, WASL, WDFY1, WDFY3, WDR11, WDR18, WDR33, WDR41, WDR48, WDR5, WIZ, WLS, WRNIP1, XPO1, XPO4, XPO5, XPO6, XPO7, XPOT, XRCC5,
XRCC6, XRN2, YBX1, YBX3, YEATS4, YIF1A, YIPF1, YKT6, YLPM1, YTHDC2, YWHAB, YWHAE, YWHAG, YWHAZ, YY1, ZBTB7C, ZC3H15, ZC3HC1, ZFPL1, ZFYVE1, ZMAT5, ZMPSTE24, ZNF326, ZNF638, ZNF768,
ZNG1B, ZNG1F, ZW10, ZWILCH, ZWINT, ZYX
